eukaryotic initiation factor 4E binding
Macaca mulatta, Gene Ontology annotations

Binding to eukaryotic initiation factor 4E, a polypeptide factor involved in the initiation of ribosome-mediated translation.

Identifier: GO:0008190
Synonyms: eIF4E binding
Parent terms: is a translation initiation factor binding
Aspect: molecular function
Evidence codes: IBA biological aspect of ancestor; IEA electronic annotation; ISS sequence or structural similarity

Genes annotated directly (5):
- EIF4EBP2 (eukaryotic translation initiation factor 4E binding protein 2): enables, IEA; IBA
- EIF4EBP1 (eukaryotic translation initiation factor 4E binding protein 1): enables, IBA; IEA; ISS
- C8H8orf88 (chromosome 8 C8orf88 homolog): enables, IBA
- ANGEL1 (angel homolog 1): enables, IEA; ISS
- EIF4G1 (eukaryotic translation initiation factor 4 gamma 1): enables, IEA; ISS

Genes annotated directly: enables, IEA (4):
DDX3X, EIF4EBP3, HHEX, LARP1
